Organism: Danio rerio
Source: Gene Ontology annotations
Aspect: biological process
Evidence codes: IEA electronic annotation

Genes annotated directly (2):
- hmgcra (3-hydroxy-3-methylglutaryl-CoA reductase a): involved in, IEA
- hmgcrb (3-hydroxy-3-methylglutaryl-CoA reductase b): involved in, IEA

Further genes annotated to more specific terms (6):
dcakd, nudt7, pank1a, pank2, pank4, ppcdc

GO term: coenzyme A metabolic process
The chemical reactions and pathways involving coenzyme A, 3'-phosphoadenosine-(5')diphospho(4')pantatheine, an acyl carrier in many acylation and acyl-transfer reactions in which the intermediate is a thiol ester.
Identifier: GO:0015936
Synonyms: CoA metabolism; coenzyme A metabolism
Parent terms: is a nucleoside phosphate metabolic process; is a sulfur compound metabolic process; is a purine-containing compound metabolic process
Child terms with annotated genes: coenzyme A biosynthetic process (5); coenzyme A catabolic process (1)
